ovary (part 2 of 2)
Homo sapiens, Harmonizome dataset GTEx Tissue Gene Expression Profiles

One of the typically paired essential female reproductive organs that produce eggs and in vertebrates female sex hormones. (BRENDA Tissue and Enzyme Source Ontology, BTO_0000975)

Set type: tissue
Association: gene-tissue associations by differential expression of gene across tissues
Measurement: gene expression by RNA-seq

High expression, continued:
HNRNPD, NPIPA1, SNX6P1, EIF3FP1, N4BP2L1, TMSB10, NPAP1P6, ADNP, BUD13, PARD3, OR2A25, PITRM1, GCKR, MYL6P1, ICE1, BORCS8-MEF2B, TAF7, APTR, DHPS, LRCH3, ROBO2, RPL15P18, CHST3, MIR503HG, CACHD1,
BTF3P5, NPAS3, RBM39, SERPINA10, PIGH, GOLGA8O, TRAP1, KLHL4, ABCA6, SRSF6, CETN3, VSTM4, SRSF10, MTMR8, SMARCAL1, BAZ1B, USF2, WNT9A, PSD3, MOCOS, MBD3, GLIS3, VN1R6P, WDR13, EDC4,
PARP16, PINLYP, VIM-AS1, CAD, MIR378H, OR7E97P, HSDL2-AS1, RNA5SP187, CKAP5, ARHGAP21, WWC3, TEX22, RPL7P29, CBX5P1, LINC00908, OR11H6, CSKMT, ART5, RPS6KB1, HNRNPA1P6, SPTY2D1, OCIAD1-AS1, ZNF33B, ZFAND1, ZNF542P,
COX11, PPP2R2D, FUNDC2P2, CGREF1, ZNF764, HLA-T, USP51, ACVR2B-AS1, SERPINB6, ATP1B2, PPM1H, TBC1D4, TFPI2, TYW1B, ZNF98, NENF, OR52M2P, SNORA54, SUMO2, ALG1L8P, MORN1, IQCF1, HCG23, LINC00115, LXN,
ZNF704, LIX1L, CAPN7, HSPA8P11, CCNI, GSE1, PCNPP4, KCTD21-AS1, ZNF550, CNN2, ARRDC3, TMEM138, TEX10, GPR173, MATN1-AS1, PNRC1, GNPATP, ZNF358, BOD1, HMGB3P9, ZNF407, ZFX, DLK1, SF3B1, USP34,
ZNF716, CWC15, GOLGA8S, HDAC5, MSTO2P, SETP22, ANKRD37, TUBB8P4, RSL24D1P1, SLC25A38, PCNX1, RIMKLBP2, ZFP36L2, TNKS2, NFE2L2, TCEAL3, ZSWIM1, SMC5-DT, RPL37P23, CACNA1G-AS1, MBTPS1, CHORDC1, SNRNP48, TRMT10B, ATG2A,
DHCR7, PCNPP1, CHL1-AS1, BANF1P3, PCM1, EMSY, MIR1306, ZNF44, ZNF214, TCF23, TMLHE-AS1, VIPAS39, FRMPD3-AS1, MIR1287, SAMD4B, MIR762, YPEL4, TRAPPC2L, PPHLN1, ZNF880, RPSAP52, FAM90A25P, INTS3, FRRS1L, ENPP7P9,
RAD52, PDK1, SPATA9, ZNF90, ZNF681, MTND1P2, TRIR, BRD4, INTU, PKNOX1, RADX, GOLGA8R, SUMO2P1, TCTN2, CROCCP3, PLXNA2, TMEM248, TRRAP, ZNF826P, EXOSC2, LINC00159, LRP2BP, SMO, KANSL3, RXYLT1,
SPIN1, TTC9C, ZNF205-AS1, CICP9, NSG1, EIF3C, MTND2P5, NOP14, MRPS31P4, OR52B3P, XPO7, SLC23A2, SNHG28, NKAP, PKDREJ, ZNF32-AS1, DYNC2LI1, ACBD6, GOLGA8N, ZNF818P, FEN1P1, COG1, MIR877, NBL1, SIN3B,
TRDMT1, WDR27, ZNF529, C1QTNF4, ASMTL, POLR3D, HNRNPA1P61, SMIM26, CHST14, FUNDC2, BPTF, LINC00629, PON3, CRIPTO3, FAM131A, PGAM1P3, C22orf31, HMG20A, FXYD6, PNLDC1, CCDC73, OR13C2, TAS2R4, SPATA31H1, RNU12-2P,
RRN3P1, GABPB1-AS1, PIGC, KIF26A, PNISR, MAP7D3, NDUFAF4P2, SCNN1D, PROSER3, EFEMP2, OR7E96P, REXO4, XPO1, TERF2, PCGF7P, ISLR, NAA80, CCT6P4, RPS6P20, MEPCE, CCDC122, TPM4P1, PPP2R1A, LRRC3C, EPHB2,
CNPY4, ZNF225, BLOC1S4, INTS11, ALKAL2, SWI5, TTYH2, RSF1-IT1, DZIP1, KIRREL3-AS1, ZFX-AS1, SNORD48, TRH, MIR570HG, RPL7P47, PCDHGA5, BANP, LRRC57, FJX1, POMGNT2, SNORA6, GOLGA8DP, CLDND2, FAM86HP, PIEZO1P2,
CERK, DXO, PRPF40B, SLC9B1, LINC00663, SLC16A14, TMEM200B, TAS2R64P, ZNF578, SEC63P1, NPAP1, MATCAP2, NPIPA8, MIR5004, TAFA3, ZNF780B, OR2T27, SCD5, UTP20, ZC4H2, ZNF518B, ZNF502, GABRG1, PHEX, SDCBP2-AS1,
GRID2, ZNF229, ASS1P7, EXOSC10, CDKAL1, MTND2P26, BTF3L4P2, MTMR7, GNB3, SYNGAP1, SPDYE8, RPL39P6, SLC25A3P1, PRTFDC1, MMUT, DCAF4, HNRNPA3P5, NID2, UBA52P3, EIF1AX-AS1, LRIG2, SEM1P1, MN1, WDFY3-AS2, NBAS,
ADISSP, PJVK, PRRT2, RPS3AP3, PIGFP1, RPS3AP14, VMA22, RAB3A, ZNF615, METTL25B, PDZRN3-AS1, ZNF549, ELP1, TRAPPC5, PHKA1-AS1, RRN3P2, CDH3, OR1D3P, CFDP1, MIR431, SNORA41, MIR548I2, USP11, CLK1, SEMA4F,
EIF1AX, PKD1P6, THAP5, RNU1-1, MED16, PAN2, PRPF4, GPSM1, ILF3-DT, RNA5SP502, TSC2, MRPS31, OR52M1, RPL13AP2, FAM66E, TMEM258, LRRTM3, EPHX1, PABPC1P7, TXLNB, LTA4H, BRD10, ELAVL2, RPA1, SFXN2,
TCF21, SCARNA11, SENP2, POU4F3, ZNF74, MIR939, MKRN7P, EOLA2, RPS23P1, DIO3, RPL9P29, SLC25A38P1, SPIDR, MIR412, RNA5SP123, TMEM161BP1, WASL, ZBTB20, CORO2B, ZNF420, NDEL1, RPS14P3, EXOC4, FAM66C, MALSU1,
ZNF783, LRRC47, SKOR1, PPP1R3E, PCDHA7, NCOR2, MRPL45, IDSP1, ZNF574, SFSWAP, ZNF83, PTMS, ZNF850, OR51B2, KNOP1, SAR1AP1, NLRP8, CYP1D1P, RNA5SP218, NCOA1, H1-10-AS1, TAB3, EMILIN3, LRFN2, ZNF583,
SHISAL2B, FXN, RNA5SP469, RPS12P2, DDX60, SNRPFP2, CACNA1H, LINC01193, ARL6IP1P3, SPECC1, LINC00173, MIR7-1, TNXB, PHKA2, RPS3P1, SPG7, UBAP1L, SCARB1, RPL9P32, ZNF230, ZNF626, AHCYP7, GALNT17, GARIN5A, CLN5,
RPA2, MAML3, MIR3942, ICAM5, GUCA1B, IGHV1OR21-1, YJU2, ANKRD53, WT1, CCDC184, MMP11, FAM66A, MED29, EEF1A1P29, PTOV1, ATM, ZNF250, FEZF2, HGSNAT, PHB1P9, SPMIP5, FERP1, ARMCX1, VN1R2, HSP90AB7P,
CNIH3, PDZRN3, P3H3, UQCRBP1, ETFBKMT, ELOCP22, HDAC6, LAYN, PCDHB16, SLC35E1P1, PARP2, FBXO17, CBX3P4, RNY4P20, SNORD116-1, ZNF518A, THUMPD1, MEP1AP3, RAD50, OR52P2P, RASA1, ARIH1, CRIPTO, AARS2, ZMYM1,
LARGE-AS1, TGIF2, NTN5, TBCK, CSNK2B, PWRN2, SUCO, TRAPPC2, FAM90A2P, EIF4A2P4, SLC25A30-AS1, OR4D8P, PCARE, CCDC181, YJU2B, NR5A1, SNUPN, RNA5SP217, AKT3-IT1, SRP68P3, RPL35AP35, DGCR8, NR0B1, TCP11, OR2A3P,
RANP6, SH3BP5-AS1, BTF3L4, SCAF4, WDR59, DMRTC1, JADE3, FAM86B3P, CELF2-AS1, ENOX1-AS1, MORF4L1P4, VIM, MDGA1, MTND5P19, TDRD10, LRRD1, POLD2, MAMDC2-AS1, REL, GPAT3, ZNF674-AS1, MRPS27, OR6C1, MCF2, ZNF727,
LARP1BP1, JAM3, HMGN2P40, RNASEL, AKT2, SNORA66, ASH1L, IQCN, GCDH, FGD5P1, RPL13P, SNORD124, STX5, CHL1, FMNL2, EZHIP, CLSTN3, PCDHA3, EBF4, CRB1, STMN1, ZNF256, COX7A2L, NUDT4B, PELP1,
RPL30P2, SYNE1-AS1, SNORD90, EOLA1-DT, SMU1, TSPOAP1, UGDH-AS1, NUMA1, OR2A1, SPART-AS1, CASTOR2, OR7E12P, RPS18P9, ZNF354C, TDRD12, GTPBP1, CACNA1G, ZSCAN18, IFITM8P, WDR35, RPS4XP16, NECAP1, MATR3, INPPL1, CEP89,
SULT4A1, TAF1, BCAT2, DDX53, SNORD68, ZNF516, ZNF10, RNF40, SUMO2P8, NPM3, TTC3-AS1, FDXR, STRADA, FOXP1-IT1, DKKL1, SLC16A1P1, MRC2, PAPOLG, MRI1, RBFOX2, CEP76, MKX, TMEM144, TCTN3, ESPNL,
ATRNL1, SRSF5, PKD1P5, SNRPGP1, ZBTB49, MIR3917, SLC6A3, DFFB, RNA5SP195, PTCD3, DEFB109B, TAS2R13, TCEA2, KHDC3L, CCAR2, CSDC2, FAM66D, TEX261, SLC4A8, SSTR3, ARNT, NPIPA5, ZNF324, PWRN1, LINC00905,
PFAS, ZNF43, MELTF-AS1, BTG2, MED6, RNY4P19, GRIK4, HNRNPA1P57, CSNK1E, TMEM201, ZNF572, PPARD, ZBTB12BP, TRNAU1AP, SELENOK, MIR564, PRADC1P1, TUBD1, EIF1B, HUWE1, STXBP5L, SUSD3, CEP78, FOSL2, FTLP8,
LRRC58, EIF3I, ZCCHC3, RAB3IL1, RNF11, ERCC6L2, LTBP3, FOXJ2, B4GALNT4, WDR90, FBXL7, POGLUT2, FCF1, PLXNC1, ZNF207, ZKSCAN8, MRPL50P2, CCDC144BP, SOCS5, SVBP, SNORA81, CYP11B1, AIRIM, POMT1, ABCA9,
PRR5L, ZNF853, ATP6AP1L, ENSAP3, HDAC2, RPL15P20, TCAF1P1, ZBTB2, DMTF1, NT5CP2, CTTN, ZNF69, TAAR8, ELOCP19, POLR2F, MIR4761, MED25, NPM1P46, SF3B2, DHRS4-AS1, FAM228B, DPY19L4, NHLRC3, TBC1D5, CDRT15L2,
PUM1, COL18A1-AS1, OR8J3, SH3BP5, ZNF132, KLF15, ADD1, ZNF597, KRT8P44, LINC00524, KCTD2, SELENOV, PICK1, IRAK1BP1, RPL5P11, PPIP5K2, AGBL3, ZCWPW1, ATAD2, MIR4763, NPIPB6, ZFP36L1, KANSL1L, GDAP1L1, GPR88,
CLEC4M, SNORD38B, ANKS3, C2orf68, NRP2, TEF, ATP6V1G1P4, RBMXL1, SETD2, SMAD5, STK40, AGFG2, TP53, SUN1, HTRA2, IQCB1, ERC2, RGL4, RNA5SP511, MIR4680, RNU5F-4P, ARSG, ROM1, AASDH, MOS,
GOLGA8Q, PARP6, XRRA1, LMCD1-AS1, DRICH1, BRD9, EGR1, ZNF782, RPL21P10, OR11J2P, SESN3, DOCK10, MAPK8, SLC25A53, SFTPA3P, RPS12P15, RSKR, LINC01560, TRMT5, NSUN6, SUPT16H, TET1, MIR26A2, ZNF781, BLTP1,
EHMT1, METTL22, ZNF226, RPL37AP8, MAP1LC3P, ZRANB2-AS1, RPL29P22, FTO-IT1, ZNF713, SRSF11, PTGES3P3, EEF1A1P17, POTEM, CEP135, HMGN1, KRT18P36, POP1, HTATSF1, TENT4A, AOX2P, TEX46, NFRKB, FBXL7-AS1, SH3GL1P2, SMG7-AS1,
HNRNPA1P2, CNNM3, INTS6L, WLS, RPL5P35, FAM222A, TFAP4, THAP2, SPHKAP, CTU2, RNA5SP465, PABPC1P1, UBXN7, EOLA1, C11orf96, SEMA6D, CDC42P5, STX18-AS1, TRUB1, PDCD11, PLAGL2, OTX2, SORCS3, ORC3, ZDHHC15,
EIF4E1B, MLLT10, SPAG4, NOD1, PLAC1, TNRC6A, SGTA, MKRN2, ACTL6A, STK3, KLHL36, NBPF1, SLC6A5, SETP16, OR51I2, RNA5SP372, SARNP, MIR542, TFAMP1, TMSB15A, B4GALT3, H2AC3P, SPATA41, PPP6R3, CDKN2AIP,
ZCCHC14, SNORA24, MPST, CIMIP7, RNA5SP44, ZNF286A, TAF13P2, POLA1, FAM90A11, GPATCH8, SPIN4-AS1, RNU6-26P, CTIF, OR5D18, EOLA2-DT, LMBR1L, CWF19L2, KPNA7, TMEM161B, SDC2, FGFR1, H4C10P, APOA1, CROCC, ATP1B3,
CCDST, DMRTC1B, STT3A, ZNF197-AS1, ZNF669, DBF4B, DIS3L2, NEK4, INCA1, SNHG17, SNORA70D, SNX19P2, NPPB, TSPYL3, ERGIC3, PHF20L1, PIGG, PHC1P1, ZNF385C, ZBED5, ZNF254, C1R, LAMTOR3P2, NAT10, SIK2,
RPL17P25, TSEN34, CNTN1, DUTP2, TTC21B, NPIPB9, SNX19P3, FKTN, KHDC4, RNF139, HMGXB4, CELF6, CUTALP, MRPS18CP6, MSH4, ZNF565, OR2J4P, HMGN3P1, GKAP1, ATP5MC1P3, HSPA1L, ZNF174, FOSB, MS4A13, LONRF2,
GOLGA8T, REN, ZNF483, PABPC4, SKP1P1, SNRPGP14, LMF1, ST6GALNAC6, MRPL23-AS1, ZNF606, IFT80, ZNF777, IRS2, RFC4, SFT2D2, UTP25, GPANK1, NDUFA5P3, MBLAC2, CAPRIN2, ZNF705A, RPS26P34, SERPINA7, PLEKHH2, ZNF407-AS1,
ARMCX5

Low expression (1159):
ISCA1P6, OR7E37P, GPRIN1, TRAV24, UBE2F, SPDYE4, CXXC5, TRAV1-1, DNAJC15, DMTN, KRTAP9-9, HNRNPA3P2, ICMT-DT, UCHL3, ABCA7, AMDHD1, TPI1P2, HSPB1P2, SFMBT1, NFE2, TXNL4A, DGCR6, MYRFL, TTC9, SLC8A3,
ESRRA, KRTAP3-3, FASTKD1, DYNLT5, PAQR4, HSPD1P10, LAMTOR2, EIF5AP4, KRTAP5-2, ATP5F1EP2, IL33R, DERA, HHATL-AS1, ICOSLG, KRTAP5-AS1, GTF3A, TRAV8-1, TPD52, HMGA1, MIR4482, COX5A, CBFA2T3, RHPN1-AS1, PDE4A, GREP1,
AHCYP1, TRBV24-1, MIR1199, DLEU1, PIGZ, GOLGA7B, BCL2L1, F8A1, UBASH3B, DLEU7-AS1, HEATR3, F2RL2, PADI4, MFAP3L, CACNG1, MSX2P1, TMEM102, ATG4A, TRIM63, GYPE, ULBP2, KRT86, TUBG1, MGLL, ELFN2,
ACSL1, ENPP4, ESRRB, RLN1, MRPL19, SGMS2, TIMM8BP2, WSB2, NDUFV2, BOLA3, SV2B, TAF13, SLC1A2, OR7E91P, FAM47DP, SLC14A1, TENM1, TOB2P1, ETV4, MGST1, HMBS, MIR659, MIR4435-2HG, CEBPA, NDUFV2P1,
ARK2C, MRPS11, FCRL1, LINC00517, CYSLTR1, KLHL34, UQCR11, SPATA20P1, KCNC3, CIMAP1B, LINC01588, LINC00592, PPP1CA, RRAGD, ELOVL7, CHAC2, PLA2G4C, NMNAT1, ATP5MC1P4, AOAH-IT1, CPEB4, NOG, RNA5SP67, RPLP0P1, LCE1D,
ALG1L3P, KRT223P, DDR1-DT, VIPR1, CEBPG, NOCT, MTND3P5, ADK, PTMAP3, SRD5A3, RTN2, H2BC17, LINGO4, NSF, PRLH, NPBWR1, GLP1R, SERPINC1, SAMD10, TRBV2, IGKV2D-24, SEPHS2, VPREB3, PRRG4, DCLK3,
CLDN9, KRT25, FFAR4, P2RY6, ADGRE2, CRYBA1, CA2, MAFA, FCGR3B, CLN8, SOX9, CENPN, CNGA1, MIEN1, RNA5SP283, PFKFB1, KRT81, TIGAR, PTER, TNFRSF10A, FMO3, C8G, CCDC13, FAM230B, GLRX2,
SERINC2, SSH2, MLIP, TRIAP1, NINJ2, ARPC5L, RABIF, UCN3, RETN, NIPA1, SDHB, CLPB, FMN1, PTGER4, UPP1, HNF4G, LINC00482, GSKIP, RAB37, RPL4P1, AIRE, RN7SL8P, SLC25A20, MTCH2, ABTB3,
CACNG6, CYP4A22, MTND5P25, RAPSN, CRTAM, LAT2, FMO9P, SIX3, GPR68, BMAL2, C1QL3, LINC00853, PNP, HARBI1, HMGB3P8, IGLV4-3, FCER1A, FOLR3, S100A8, VSTM2L, CLEC6A, CPT1B, MCEMP1, TNFSF11, DIAPH1,
CCDC167, LINC03040, WARS1, SLC4A9, TECTB, FAABTP, PITPNM1, LINC00528, COX17P1, RASGRP3, MUC3A, PADI2, DUSP3, KAZALD1, TMSB4Y, PHOSPHO1, KLHL17, IL21R, SLC29A2, APBB1IP, PPP1R1C, SH2D1B, CHD7, EN1, CES5A,
HHATL, KPNA2, SMIM12, NLRP9P1, IER5, GCGR, SQOR, PSMD14, SORT1, CLCN1, POMP, GPR141, ICAM3, TYMP, SPNS3, TXK, RTCA, ABHD5, NACC1, CP, TNIK, F5, MOGAT1, THRB-IT1, KRTAP19-1,
KRTAP8-1, KRTAP4-6, GSTO3P, VTRNA1-3, HMGN1P9, IL38, NKAIN1P1, IL3, OR7E161P, NPAS2, KCND3, MIR4732, DKFZP547L112, TOMM40L, CRLF1, CDK5, IGHV3-47, TRPC7-AS1, CYTOR, ANKRD34B, KRTAP3-2, SSX2IP, PRNT, SSTR2, RGS19,
ABCA2, IGHV1-17, STC2, RPL21P123, TFEB, TDRKH, NCMAP, GPR65, FAM238A, RAB39A, STEAP4, FFAR2, LTAP1, COX17, SPPL2A, TPMT, DEFA1B, ACSM6, LINC00691, RPS6KL1, GPR150, PPP2R5A, IL15, SLC22A14, RPS18P13,
STX11, RGCC, RCAN1, FSTL4, SERPINA13P, RASSF4, SAR1B, SPN, MMP13, MAP2K3, FUT7, TIMM23B, AAGAB, S100A12, C3orf52, GCSAM, PF4, MT1G, MARCHF2, SNTB1, GYG2P1, SLC20A1, MCUR1, TANGO2, E2F3-IT1,
ICA1, THRB-AS1, TRPM4, E2F3, IGKV2D-28, PSMB3, ARHGAP26, MYOD1, ACSL6, SELL, RGS11, MYCL, SUSD1, CHCHD10, DDO, SNX25P1, ANXA3, DDAH1, IL12RB2, SLC49A3, RILP, MLKL, ABRACL, THRB, TXNDC9,
EGLN3, GLYATL2, TNFRSF9, DIRAS2, LYPLA1, COL23A1, DCBLD1, RGS13, NOP10, S1PR3, TNNT3, ARSA, KRTAP5-1, RAMP3, RAPGEF1, UCP2, FMNL1, CATSPER1, RINL, FAM74A3, KCNJ1, B3GNT2, ABLIM2, SDC4, KLRG1,
TNN, RIPK3, METRN, VIPR1-AS1, PLEKHN1, NDUFA9, RAB3IP, LINC00987, SLPI, UTS2R, MYO1G, SHISA3, CDYL2, SPSB4, RPL7AP34, CYRIB, ELAVL4, CXCR1, HLA-DQB1, CFAP144P1, DHRS7C, PPBP, APOBR, CABP7, EFCAB8,
MYBPC1, PRKY, BANK1, GAPT, LCE1B, CD38, CRLF2, RCAN3, PPP2R2B, GUCY2EP, MYORG, DLX4, TNNI2, PLAU, TBL1Y, BOLA2B, SLC22A13, RGS3, NUDT18, BLM, NXF2B, CMTM8, FNDC9, SH3TC1, TMEM119,
LCE2A, CEMIP2, IFITM5, PIK3C2B, FBXW5, CTSD, AP5M1, GATA1, RAB1C, RNA5SP111, KBTBD8, CD79B, NIPAL1, AKR1C7P, MRPL14, MSRA, DUSP10, PPP1R36, EDNRB, ADRB2, RNA5SP151, LANCL3, ADGRG1, SLX1A, FASLG,
PGK1, NNT, PSMD7, CEACAM3, NETO1, KRT83, POTEE, MRPL13, TSPAN12, LFNG, IL18, NT5DC4, MCTS1, KSR2, IYD, TRPM6, IRAK2, PLEKHB2, GFOD1, LDLRAD4, TSPAN13, KIAA0040, GLRX, F12, IRF5,
GUCY2C, ELANE, CD52, MYH14, NLRC4, CD1A, GLYAT, WNT10B, SLC2A6, VCAN-AS1, ABCD2, TRIM58, DPP3, SLX9P1, TMC6, TNNC1, TGFA, GIPR, DENND1C, UGT3A2, RCC2P6, EEF1A1P7, NKX2-1-AS1, ZNF317P1, ELOA3BP,
CSTF3-DT, LINC00278, MIR567, MIR4477A, FAM106DP, RPS15AP18, EIF4E2P1, MIR5194, TAB3P1, PRM3, ADRM1, FDPSP8, RPS17P13, NDUFB3, TXNDC8, CLYBL-AS1, PDCL3P7, FAM224B, SCO2, HSPB1P1, LINC00454, AIMP2, QPCT, CLEC2A, ERFE,
LDHA, OR1H1P, MLX, LAP3, FBXW10B, NCF2, PPP1R14BP3, BSPRY, HORMAD1, RNA5SP352, COMMD3, RNPEPL1, ILRUN, PTK2B, KRT18P38, SAA1, TNNI1, CLEC19A, KRTAP5-9, ERMN, PDLIM1, FCRLA, CCL19, NFKBIB, KRT8P35,
PDHB, DOP1B, THEM6, FEM1A, HOXB4, NTRK1, KRT71, RTN1, EGFEM1P, NCEH1, KRT73, NFAM1, GFOD1-AS1, SYK, KRT27, GSTZ1, FLACC1, DLD, DTWD2, MATK, CYP4F25P, FOSL1, PRSS29P, OR2W3, RENBP,
VNN3P, KCNJ11, HLA-DQA2, PROK2, OR2T3, ABLIM3, IL1R2, IFNWP2, PRODH, TMEM59L, SYNGR2, TRMT9B, TPM3, EMC3, PCDH20, SPRY4, EIF1AY, RWDD2B, RASA3-IT1, NAP1L6P, CCNQP3, P2RX5, ACOX1, KLHDC7B, LINC00112,
DUSP6, ITGB2-AS1, ST14, CD177, MYOG, SMAP2, OR1J2, SH3TC2, AKAP19, WTAPP1, KYNU, ARSDP1, CYP4Z1, TRIM59, DUSP8, RPS6KA1, CASP10, SNX18P14, APOBEC1, OAZ3, GNAS-AS1, S1PR1, GCH1, FA2H, AKR1C6P,
TRAK1, STK10, EMBP1, TUBAL3, CLIC1P1, VAMP8, EIF3J, ITPRID2, VPS13A, CARS1, SMCO2, VCAN, LINC00862, MOXD1, CYP4F11, ADAP1, CNGB1, ECE2, GRAP2, BIRC3, VEGFA, MIR646HG, LYPLA1P3, GPR151, XKR3,
LGALS9C, DDX18P6, CEACAM4, PTCHD3P3, RASSF5, MPZL3, CLEC1B, GDE1, TRAC, ATP6V0D1, GALNT12, ECT2, MRPS15, DGKZP1, PKIB, PPP1R14B, PCDH1, STMP1, EGF, KLRF1, PRECSIT, BAIAP3, YAP1P1, TNFAIP2, HRK,
HDC, NGFR, ISL2, MARVELD2, NLRX1, DOC2B, GEN1, TTTY15, PTPN3, TTR, MRPL47, PTPRJ, USP38, TSPAN15, LTK, GCLM, ASGR2, UGP2, GPA33, P2RY13, LINC00544, RORC, NHLRC1, SERPINB12, LSP1,
CHI3L1, TMEM178B, FAM107B, GLYATL1P2, MMP15, SPNS2, GGTLC1, DOK3, HOGA1, ETV5, SCN4B, ADCYAP1, MET, GCNT2, CMC2, CSF2RB, NDUFS1, SLC17A5, CR1L, CCNDBP1, PTPN6, SKAP1, DUSP4, INSL6, TPST2,
SAA2-SAA4, ANKRD33, RAD23BP1, SIM1, CHP1, LCE1C, MMP8, PGBP, MYBPHL, LRRFIP1, LYN, MRPS28, STK4-DT, NAPSB, MATN4, ZBTB7B, RNF144B, MIR1184-1, TRAV1-2, SAA2, AGPAT2, FAR2, PSMD8, TFR2, LTB,
TRIB1, PIP5K1B, EFCAB5, MRPS18A, MAB21L3, SLC39A11, MGAT4A, DAP3, PPA1, EML2, MMP1, SHANK2, MANEAL, UBALD2, CNN2P1, TMC8, AIFM1, CREB5, HIP1R, PTPRC, FTH1P5, THEM5, ARHGEF10L, KL, SYF2P2,
PSMB6, SIGLEC10, MAGI1, SHB, CCND1, GALNT14, CARD17P, SAA4, SOD2, FLT3, RAB5CP2, TTC39A, DLEU7, SMIM2, HEY1, RIMKLA, DUSP13B, BIN2, SLAMF1, DDX11L16, CD44, GPR12, SLC38A11, TMEM244, VAV3,
MIR632, MIR331, ZFY-AS1, MCCD1, NAP1L1P2, GAPDHP25, ATP1B3P1, FAM224A, XAGE3, CDY4P, PRORP, HMGA1P1, ZNF839P1, TEDAR, ZNF885P, CHCHD4P4, TSEN15P1, PPIAP21, TTTY10, ARHGAP22-IT1, HNRNPA1P31, MIR657, LINC00283, LINC00113, UQCRC1,
RNASEH2CP1, PATE1, UTY, ADAM6, EIF5AL1, ARHGAP45, ZNF503-AS1, FHP1, TRBV5-7, LCE1F, ATP5F1E, LZTS1-AS1, IP6K3, RPS3AP30, FBXL18, FAM74A4, TREML2, CYP2J2, RPS4XP9, CSF2RBP1, RNF175, ARHGAP27, NKG7, GABRA4, PEDS1,
CCL17, PGP, CHMP4C, TRBV1, IMMT, OR7E103P, PCLAF, TRBV7-3, PSMC1P9, DUX4L9, MICALL2, PPP1R7, VAV1, FZD9, PELO, AQP9, LINC00603, ACVRL1, BORCS6, VN2R11P, IL27RA, AGAP2, ATP5F1C, ST6GALNAC2, OR14A16,
TMEM167A, ATP5MK, IFNL1, PGAP6, CUEDC1, PIK3CD-AS1, CSF3R, KRTAP4-8, TMEM156, GPD1, OR7E36P, INO80C, IKZF1, FAM43B, C11orf21, MIR200B, CLEC12A, FSTL5, SYT17, DNAJC5, AURKC, SELPLG, NSFP1, HLA-DPA1, SAPCD2,
TNFRSF10C, CXorf65, SPDYE2B, TBC1D24, MYO1F, C5orf22, ATP5PB, CD200R1, FTLP15, BOP1, MCOLN2, OTOGL, CD84, HEPACAM, MEFV, DDX11L10, BRI3BP, FURIN, KIAA2013, RBX1, LBP, OR1J4, ADGRE4P, PREX1, COX7B,
KCNS3, SHROOM3, SLC1A1, SLC10A6, CX3CR1, KCND3-AS1, CLC, KLHL40, ATP5MC3, TGM5, AURKAIP1, CCRL2, SCUBE2, AP5B1, ARHGDIB, ST8SIA4, FLT1, PGBD4, ALDH8A1, ATP5F1B, RD3L, MT1F, SOX7, ATP6V0B, TMC7,
KCP, HAR1B, METTL5, CAPN11, NFKBIE, HLA-DRB1, GLDC, ARL11, FAM209B, ADA, OAZ1, NDUFA6, CNTNAP3, TMEM62, CACNA1C-IT1, MICAL2, TNNT2, KCNH7, SIAE, HLA-DPB2, SOX14, PGDP1, UGGT1, STAP1, TMEM52B,
ACTR1A, CYP2S1, C16orf54, BHLHE22, UBE2L3, AP2S1, SLC7A6, CALML5, STRA8, COL19A1, EIF5A, FAM170B, LAMP3, ARPC1B, KRT82, CLEC4D, SMIM2-AS1, CASZ1, IL18R1, ARHGAP9, P2RY2, PELI1, HOXB-AS2, SLC25A51P1, HDAC9,
KRT26, AGPAT3, CLLU1-AS1, SEMA3F, RPL31P11, BEST3, SLC68A1, TNC, DIO2, ADORA1, PTAFR, OSBPL11, GVINP2, SLC27A4, GAA, SHISAL2A, SOX8, USB1, HMGB3P32, RPL12P33, ATP5PD, ALOX5, NUP210P1, GFM1, RUNX3,
PCP2, SIGLEC6, DDA1, RAPH1, NDUFB10, S100A9, LIPG, SIPA1L1, ARFGEF3, YPEL2, MRPL58, NDUFAB1, OGDH, PTGIR, APOL2, IDH2, HLA-DRA, HMOX2, FGR, KLHL2, PRADC1, CIDEA, LCP1, TIMM23, PSMA3,
ITGAX, ITPRIPL1, ABRA, FH, NDUFS6, ERO1A, POLR3DP1, SACK1H, ISM1, DAPK2, LINC02908, LNX1, ACO2, FUT1, TIMM17A, NHLH2, GRM7-AS3, IL18RAP, RCSD1, UAP1L1, LST1, JAML, EML6, RASGRP1, YKT6,
OR5AS1, PRR33, CYTH1, ABHD11, UNC93B2, ACKR2, CST7, FGD2, UBE2U, TLCD3B, KIF19, GATA3, COQ10B, OR10Q1, CLEC12B, SRSF10P1, SLC29A1, SLC66A1LP, H3P36, MYO7B, MBP, CCL7, IL15RA, MMD, HLA-DQB2,
CD1D, RASL10A, ALPK3, BATF3, S1PR4, RASAL3, TRBV5-1, TIMD4, MYO5B, HAGH, CARD9, C2CD4B, LCE2C, CMA1, NPM1P25, CERKL, PCK2, CMKLR1, PSMD1, IL36G, LINC00479, TNF, NME8, GSDMA, DPH3,
LIPN, RNU2-6P, LACTB2, SLC22A15, HLA-DQA1, SLC26A7, ANGPTL4, XKR6, STAU2-AS1
